Organism: Homo sapiens
Source: Harmonizome dataset GO Biological Process Annotations 2023
Set type: biological process
Association: gene-biological process associations from curated gene annotations
Measurement: association by literature curation

Genes (36):
COL11A1, COL12A1, COL4A2, COL6A1, COL7A1, COL8A1, DUSP1, DUSP2, DUSP4, DUSP5, EOMES, FN1, HMGA2, INHBA, ITGA4, ITGA5, ITGA7, ITGAV, ITGB2, ITGB5, LAMA3, LAMB1, LAMB3, LHX1, MIXL1,
MMP14, MMP15, MMP2, MMP8, MMP9, NODAL, SETD2, SOX17, SOX7, TBX20, VTN

Gene set: endoderm formation
The formation of the endoderm during gastrulation. (Gene Ontology, GO_0001706)
Link: http://amigo.geneontology.org/amigo/term/GO_0001706
